# abnormal linear vestibular evoked potential

Organism: Mus musculus (genes given as human orthologs)
Source: Harmonizome dataset MPO Gene-Phenotype Associations
Set type: phenotype
Association: gene-phenotype associations from phenotyping studies of knockout mice
Measurement: association by various assays depending on phenotype

anomaly in the biphasic response elicited by linear acceleration transients (usually jerk pulses to an animal's head); normally, this response is measured by electrophysiological activity of the peripheral vestibular nerve; this assesses the function of the gravity receptor system including the utricles and saccules of the inner ear (Mammalian Phenotype Ontology, MP_0004812)

Genes (29):
- AP3D1 (adaptor related protein complex 3 subunit delta 1)
- ATP2B2 (ATPase plasma membrane Ca2+ transporting 2)
- BLOC1S5 (biogenesis of lysosomal organelles complex 1 subunit 5)
- BLOC1S6 (biogenesis of lysosomal organelles complex 1 subunit 6)
- CDH23 (cadherin related 23)
- CLRN1 (clarin 1)
- COCH (cochlin)
- CTNNA2 (catenin alpha 2)
- CYBA (cytochrome b-245 alpha chain)
- ESPN (espin)
- GRID2 (glutamate ionotropic receptor delta type subunit 2)
- HR (HR lysine demethylase and nuclear receptor corepressor)
- KCNA10 (potassium voltage-gated channel subfamily A member 10)
- LOC102723475 (potassium voltage-gated channel subfamily E regulatory subunit 1B)
- MBP (myelin basic protein)
- MYO6 (myosin VI)
- MYO7A (myosin VIIA)
- NOX3 (NADPH oxidase 3)
- OTOP1 (otopetrin 1)
- PCDH15 (protocadherin related 15)
- POU3F4 (POU class 3 homeobox 4)
- QKI (QKI, KH domain containing RNA binding)
- SLC30A4 (solute carrier family 30 member 4)
- SLC4A11 (solute carrier family 4 member 11)
- SOBP (sine oculis binding protein homolog)
- SPTBN4 (spectrin beta, non-erythrocytic 4)
- TMIE (transmembrane inner ear)
- USH1G (USH1 protein network component sans)
- WNT1 (Wnt family member 1)

Link: http://www.informatics.jax.org/searches/Phat.cgi?id=MP:0004812
